Gene list: Williams syndrome
Species: Homo sapiens
Database: Enrichr library Rare Diseases AutoRIF ARCHS4 Predictions
Set type: genes associated with a disease
Resource: https://amp.pharm.mssm.edu/geneshot/

Genes (200):
TRPM2, PRRC2A, USP19, ILF3, CSF1R, PPP1R9B, MAFG, PI4KA, NACC1, MDN1, ATRN, SCAF1, SRC, SLCO2B1, BLTP2, TCF20, SREBF2, C1QC, HNRNPU, TPCN1, ZSWIM8, SP1, KHSRP, CPSF7, LILRB2,
NOP9, TOM1, INTS1, WNK1, SRRM2, MGAT1, SBF1, VAC14, NCOR2, SIRPA, REXO1, CIC, CCAR2, NUP205, OGFR, PACSIN2, ARHGEF11, TBC1D2B, U2AF2, EP400, GAK, TRIM25, INCENP, MAPKAPK2, POLR2A,
SNRNP200, NUMA1, OSCAR, AKT1, GRAMD1A, NUCB1, ATXN2L, HNRNPL, USP12, BAG6, UBTF, FAM168B, SFPQ, PSAP, PNPLA6, SEC16A, CHMP4B, EPB41L3, ZDHHC5, SEPTIN9, GCN1, PPP3R1, MCM3AP, TAOK2, ARHGEF2,
KMT2B, LARP1, TAF15, CHERP, FBXL19, EIF4G1, CABIN1, GATAD2A, AMPD3, DHX38, NINJ1, SART1, CNOT3, CTSZ, DCAF15, TRIP12, CLCN7, DNM2, WDR81, EIF3B, ZNF710, GRAMD4, HCFC1, RXRA, HNRNPUL1,
PLEKHM2, NEURL4, POM121, GRINA, LMNB1, MMP9, ZNF592, ARAP1, RAPGEF1, HUWE1, ISY1-RAB43, B4GALT5, SPTAN1, RCC2, TLN1, IGF2R, CDC42BPB, VSIG4, ACIN1, DENND4B, ICAM1, SRCAP, MINK1, ARL8A, PRPF8,
FCGRT, RPTOR, ZC3H7B, UPF1, GAA, XAB2, SMG5, CHD4, GNB1, GRN, ABCD1, HIRA, DENND5A, KDM3B, GLYR1, RAB35, MYO9B, MOGS, CYP27A1, RNF169, ATXN7L3, GLUD1, TMEM63B, PFKFB3, SIGLEC1,
LILRB4, STRN4, TRAPPC10, USF2, STAB1, DDX17, PRKDC, KDM5C, PIK3R5, PRRC2B, PICALM, CMTR1, AP1B1, TRRAP, CTSB, ARHGAP35, PILRA, PPP6R1, MAN2B1, PHRF1, EPOP, PBX2, HTT, SLC15A3, ABR,
TNIP1, DOT1L, LAMP1, PPP1R12C, DIDO1, RNF19B, GTF3C1, UBR4, TTYH3, SBNO2, CNOT1, GPR84, ARHGEF10L, SUPT6H, PLEKHO2, NPL, TATDN2, CYFIP1, ADAR, AP3D1, N4BP1, ANAPC2, CARM1, ZFYVE26, EMILIN2
